# ZBED3 (zinc finger BED-type containing 3)

Organism: Homo sapiens
Source: ChEA3 tissue library, breast
Content: genes co-expressed with the factor in samples of this tissue

Co-expressed genes (300):
ANKRD20A1, PIN4, TULP3, RP11-290O12.1, POLR3GL, ZNF502, METAP2, HMGB1P35, RTF1, HMGB1P21, ANKRD20A4P, TCEAL9, CCDC34, SUFU, SPRY1, GOLGA6L10, CWF19L2, WBP4, CNNM2, CWC15, SLITRK5, XAGE1B, BMP4, TCF7L2, FAM133A,
FAM133DP, MT-ATP6, RP11-484L7.1, ING2, RPS26, ATP6V1E2, RP11-354K4.1, HMGB1P3, FRG1, LRRC69, RIOK1, TTC1, LCMT2, HMGN1P8, VDAC1P8, NKAPD1, CTC-563A5.4, CATSPERH, RP11-1060J15.5, TBC1D3I, CTC-554D6.1, FRG1BP, RP11-324H7.1, RP11-631M6.2, AC027612.6,
RP3-511B24.5, BRD7, TTF1, DIO2, NEUROD1, RPL37A, AC133965.1, BTN3A2, HABP4, RP11-8L18.2, RP1-272E8.1, TRIOBP, TTL, PLEKHA3, GGNBP2, PTGDR2, RPSAP52, CLDN22, SNX21, RP11-454F8.2, XAGE1A, LARP6, PHACTR1, CCDC25, CIRSR,
DYNC2I1, SNRNP27, LCNL1, SYF2, CADM1, ATP1A2, GNAI2, CZIB, RHOQP1, MMP24, MC5R, NUCLEOLINP1, XXYLT1, EIF2AK4, EME1, PLD4, MAFF, CHRNE, IL1RAPL1, LDHC, CTD-3199J23.6, CCNI, C3orf62, ZCCHC24, PLAAT3,
RP11-560B16.5, PUS3, USP2, DND1, RAB13, MT-ND1, GPANK1, SREK1IP1, NREP, NCALD, FAM171A1, CRTAP, AC009502.1, ATAD3C, USP42, RP11-810D13.1, CFAP107, RPSAP48, MOSMO, ITSN1, ZFTA, CORT, PAQR8, EIF5B, URAHP,
NABP1, MAP7D3, PALS2, RPS6KA6, SLC4A1, POU2F2, TAF10, TK2, GALT, NSA2, DZIP1L, NMT1, LYAR, USP48, RP4-814D15.2, CDKN1C, CMTM3, GARRE1, RP11-345K20.2, PARD3B, MRPS31, RPS15AP10, RPLP1, MESD, DLEC1,
OSBPL5, AP4M1, VAMP2, UQCC5, CFAP96, EIF2S2, SCAPER, TOMM7, IRF2BPL, SRRM1, SOX11, WASF2, PAEP, RP11-38O23.4, USP13, NMT2, MINDY2, C19orf18, BLACE, GRB10, NUDT16, TIMM8B, NUDCD2, CEP164, FIP1L1,
GPX7, PDCD7, SMARCE1, MYO10, TMEM92, MIA2, IFTAP, DDX46, CALHM3, ZNF579, C1orf198, MT-ND3, MXRA7, GABARAP, RAD54L2, FGFBP3, PWP1, BEX5, MAGI1, SRM, B4GALT5, UPF3A, DCP1A, TRIM8, ANKRD29,
OAF, RNF214, UPF3B, RP11-673C5.1, CHMP3, PPIG, CARD6, FAM133CP, TM4SF20, STIMATE-MUSTN1, KANK2, BRD9, MPHOSPH10, OSBPL1A, B3GNTL1P1, DNAJC21, TAOK3, PEBP1, PLPP1, SLITRK4, SLC37A4, ZEB1, TCN2, AP3D1, LSMEM2,
ATF6, FABP6, TVP23A, CENPS, KHDRBS3, WAC, POFUT4, HEPACAM, BRD4, APCDD1L, MPHOSPH8, FOXN3, CAMKK2, CCDC180, RPL31P11, CACNA2D4, CSF2, LRRC37BP1, NOL7, DUSP3, CFL2, ZSWIM9, CHST7, CPNE8, REXO2,
NDUFAF2, FOXA2, EIF3J, EFNA5, UPF2, TCF7L1, IL19, UQCR11, ETFDH, RBMS3, RAB27A, GSTT2, SKI, TRIM44, RPL34, MCMDC2, WNT2B, RP11-58A17.3, SHOX2, ROBO4, NOVA2, CHRAC1, ADSL, ZCRB1, GPAM,
PAFAH1B2, KLF2, RBM25, ZNF395, CHST14, PHACTR4, AAK1, NECTIN3, PLP2, SERTAD2, GTSE1, NFIC, FAM13A, RP11-179A10.2, RPL14, NBPF9, HMGN1P16, TXNL4A, MT-ND2, EIF3F, KNOP1P4, ARSL, PSMG4, SMAP1, DUXA
